Organism: Homo sapiens
Source: miEAA, NPInter mature

microRNAs (5):
- hsa-miR-489-3p
- hsa-miR-455-3p
- hsa-miR-1298-5p
- hsa-miR-106b-3p
- hsa-miR-100-5p

microRNA set: CIRH1A
